Gene set: T61-Colon Male 8W
Species: Rattus norvegicus
Database: Enrichr library MoTrPAC 2023
Set type: genes responding to endurance training in rat tissues
Resource: https://motrpac-data.org/

Up-regulated or higher (7):
Syne4, Hoxa3, Rpl39l1, Alpi, Smarcb1, Katnal1, Gga2

Down-regulated or lower (5):
- Nat8b (N-acetyltransferase 8B)
- Cda (cytidine deaminase)
- A2m (alpha-2-macroglobulin)
- Nupr1 (nuclear protein 1, transcriptional regulator)
- AC129815.1
